# MSI2

Organism: Homo sapiens
Source: miEAA, miRTarBase mature

microRNAs (60):
hsa-let-7c-5p, hsa-let-7a-5p, hsa-miR-98-5p, hsa-let-7d-5p, hsa-miR-6851-5p, hsa-miR-676-3p, hsa-miR-3975, hsa-miR-4633-3p, hsa-miR-338-5p, hsa-miR-383-3p, hsa-miR-190a-3p, hsa-miR-4695-5p, hsa-miR-4500, hsa-miR-28-5p, hsa-miR-1301-5p, hsa-miR-652-3p, hsa-miR-6134, hsa-miR-6894-5p, hsa-miR-4798-3p, hsa-miR-7162-3p, hsa-miR-6502-5p, hsa-miR-4302, hsa-miR-7154-3p, hsa-miR-6880-5p, hsa-miR-202-3p,
hsa-miR-3165, hsa-miR-203a-3p, hsa-miR-610, hsa-miR-765, hsa-let-7i-5p, hsa-miR-708-5p, hsa-miR-2355-3p, hsa-miR-4458, hsa-miR-7847-3p, hsa-let-7f-5p, hsa-miR-4519, hsa-miR-155-5p, hsa-miR-3689d, hsa-let-7b-5p, hsa-miR-410-3p, hsa-let-7e-5p, hsa-miR-6500-5p, hsa-miR-497-3p, hsa-miR-5580-3p, hsa-let-7g-5p, hsa-miR-3680-5p, hsa-miR-8071, hsa-miR-4282, hsa-miR-3688-3p, hsa-miR-3911,
hsa-miR-3139, hsa-miR-484, hsa-miR-766-5p, hsa-miR-3924, hsa-miR-8076, hsa-miR-6499-3p, hsa-miR-4678, hsa-miR-3163, hsa-miR-5011-5p, hsa-miR-4766-5p
